Organism: Homo sapiens
Source: miEAA, NPInter mature

microRNAs (56):
hsa-miR-10a-3p hsa-miR-10b-3p hsa-miR-1324 hsa-miR-138-2-3p hsa-miR-139-3p hsa-miR-15b-5p hsa-miR-16-1-3p hsa-miR-1915-3p hsa-miR-193b-3p hsa-miR-195-3p hsa-miR-196b-3p hsa-miR-199b-5p hsa-miR-205-5p hsa-miR-208a-3p hsa-miR-208b-3p hsa-miR-216a-3p hsa-miR-3157-5p hsa-miR-326 hsa-miR-329-3p hsa-miR-330-3p hsa-miR-338-3p hsa-miR-3529-5p hsa-miR-362-3p hsa-miR-369-3p hsa-miR-371a-3p
hsa-miR-374a-3p hsa-miR-374b-3p hsa-miR-379-3p hsa-miR-382-5p hsa-miR-423-3p hsa-miR-423-5p hsa-miR-424-5p hsa-miR-4269 hsa-miR-4283 hsa-miR-4323 hsa-miR-455-3p hsa-miR-485-3p hsa-miR-497-3p hsa-miR-498-5p hsa-miR-499a-3p hsa-miR-501-3p hsa-miR-502-5p hsa-miR-503-3p hsa-miR-513a-3p hsa-miR-532-3p hsa-miR-548u hsa-miR-589-3p hsa-miR-615-3p hsa-miR-6884-5p hsa-miR-7-2-3p
hsa-miR-744-3p hsa-miR-760 hsa-miR-765 hsa-miR-874-3p hsa-miR-877-3p hsa-miR-92a-1-5p

microRNA set: EIF4G1
